intracellular cholesterol transport
Rattus norvegicus, Gene Ontology annotations

The directed movement of cholesterol, cholest-5-en-3-beta-ol, within cells.

Identifier: GO:0032367
Parent terms: is a cholesterol transport; is a intracellular sterol transport
Child terms with annotated genes: receptor-mediated endocytosis involved in cholesterol transport (3); vesicle-mediated cholesterol transport (8); lysosome to ER cholesterol transport (7)
Aspect: biological process
Evidence codes: IBA biological aspect of ancestor; IEA electronic annotation; IEP expression pattern; ISO sequence orthology; ISS sequence or structural similarity

Genes annotated directly (6):
- Gramd1a (GRAM domain containing 1A): involved in, ISS; IEA; ISO
- Npc2 (NPC intracellular cholesterol transporter 2): acts upstream of or within, ISO | involved in, IEA; ISO
- Rab11a (RAB11a, member RAS oncogene family): involved in, ISS
- Snord60 (small nucleolar RNA, C/D box 60): acts upstream of or within, ISO
- Star (steroidogenic acute regulatory protein): involved in, IEP PMID:14617579; ISS; IBA; ISO
- Stard4 (StAR-related lipid transfer domain containing 4): involved in, IEA; IBA; ISO

Genes annotated directly: involved in, IEA; ISO (8):
Abca1 Relch Gramd1b Osbp Npc1 Tspo2 Gramd1c Osbpl2

Genes annotated directly: involved in, ISO (4):
Abcg1, Scp2, Serac1, Vps4a

Further genes annotated to more specific terms (15):
- Arl8b (ARF like GTPase 8B)
- Dctn1 (dynactin subunit 1)
- Ldlr (low density lipoprotein receptor)
- Ldlrap1 (low density lipoprotein receptor adaptor protein 1)
- Lrp6 (LDL receptor related protein 6)
- Osbpl1a (oxysterol binding protein-like 1A)
- Pip4k2a (phosphatidylinositol-5-phosphate 4-kinase type 2 alpha)
- Rab7a (RAB7A, member RAS oncogene family)
- Rilp (Rab interacting lysosomal protein)
- Syt7 (synaptotagmin 7)
- Tpcn2 (two pore segment channel 2)
- Vps51 (VPS51 subunit of GARP complex)
- Vps52 (VPS52 subunit of GARP complex)
- Vps53 (VPS53 subunit of GARP complex)
- Vps54 (VPS54 subunit of GARP complex)
